Organism: Homo sapiens
Source: Probes & Drugs

Targets (4):
- ALDH1A1 (aldehyde dehydrogenase 1 family member A1): biochemical pActivity 4.9
- CNR1 (cannabinoid receptor 1): biochemical pActivity 5.1
- CNR2 (cannabinoid receptor 2): biochemical pActivity 5.1
- MAPT (microtubule associated protein tau): biochemical pActivity 4.8

Compound: (-)-WIN 55,212-3 mesylate
